Organism: Caenorhabditis elegans
Source: WormEnrichr library Anatomic Associations WormBase 2018
Set type: genes associated with an anatomical structure

Genes (13):
- mrg-1 (Mortality factor related protein 1)
- mes-3 (Polycomb protein mes-3)
- wee-1.1 (Membrane-associated tyrosine- and threonine-specific cdc2-inhibitory kinase wee-1.1)
- scc-1 (Sister chromatid cohesion protein 1)
- inx-3 (Innexin-3)
- plp-1 (Transcriptional activator plp-1)
- sdz-33 (F-box associated domain-containing protein sdz-33)
- lag-2 (Protein lag-2)
- sdz-36 (SKN-1 Dependent Zygotic transcript)
- ceh-13 (Homeobox protein ceh-13)
- sdz-4 (F-box domain-containing protein)
- nhr-2 (Nuclear hormone receptor family member nhr-2)
- sun-1 (Sun domain-containing protein 1)

Gene set: ABala(WBbt:0006707)
